# elastic fiber

Organism: Canis lupus familiaris
Source: Gene Ontology annotations
Aspect: cellular component
Evidence codes: IEA electronic annotation

An supramolecular fiber that consists of an insoluble core of polymerized tropoelastin monomers and a surrounding mantle of microfibrils. Elastic fibers provide elasticity and recoiling to tissues and organs, and maintain structural integrity against mechanical strain.

Genes annotated directly: located in, IEA (4):
EFEMP2, ELN, FBLN1, MFAP4

Further genes annotated to more specific terms (20):
- FBN3 (fibrillin 3)
- TGFBI (transforming growth factor beta induced)
- LAMA1 (laminin subunit alpha 1)
- COL6A1 (collagen type VI alpha 1 chain)
- ADGRE2 (adhesion G protein-coupled receptor E2)
- COL16A1 (collagen type XVI alpha 1 chain)
- EMILIN2 (elastin microfibril interfacer 2)
- MMRN1 (multimerin 1)
- EMILIN3 (elastin microfibril interfacer 3)
- LTBP3 (latent transforming growth factor beta binding protein 3)
- COL6A2 (collagen type VI alpha 2 chain)
- FBN1 (fibrillin 1)
- MFAP5 (microfibril associated protein 5)
- THSD4 (thrombospondin type 1 domain containing 4)
- HSPG2 (heparan sulfate proteoglycan 2)
- EMILIN1 (elastin microfibril interfacer 1)
- FBN2 (fibrillin 2)
- MFAP2 (microfibril associated protein 2)
- FBLN2 (fibulin 2)
- LTBP1 (latent transforming growth factor beta binding protein 1)

Identifier: GO:0071953
Synonyms: elastic fibre; elastin fiber
Parent terms: is a supramolecular fiber; part of non-collagenous component of interstitial matrix
Child terms with annotated genes: microfibril (18); EMILIN complex (3); multimerin complex (1)
